Set: heparin metabolic process (GO:0030202)
Species: Drosophila melanogaster
Database: FlyEnrichr library GO Biological Process GeneRIF Predicted zscore
Set type: genes predicted for the term from their co-expression with genes already linked to it

Genes (94):
Cow, Syt4, Psi, fng, Nrx-IV, sinu, fj, Nlg2, drl, Cirl, vari, Zyx, heph, PlexB, Nep3, ed, 18w, Sema1a, EcR, ab, stan, Pcf11, fwe, Inx2, Lar,
aPKC, Eph, Sxl, unc-104, wnd, toy, mirr, tkv, sano, Nrg, rols, dlg1, dally, Lrrk, Rab3, Cad99C, nwk, chn, ds, TBPH, Shal, ewg, sas, wg, Ptp10D,
Tnks, Fas3, esn, beta-Spec, unc-13, bowl, futsch, Ace, Ser, elB, Nf1, Gli, nSyb, Dll, wit, RhoGAPp190, CASK, ths, Plc21C, Toll-7, emc, rg, PKD, Sema2b, inaE,
Syt1, tara, hbs, Egfr, ft, fz2, Ten-a, ogre, Actbeta, sick, Nrx-1, shg, Dad, Rbfox1, AGO1, Galphao, noc, Sdc, Cad96Ca
